Organism: Homo sapiens
Source: Harmonizome dataset Tabula Sapiens Gene-Cell Associations
Set type: cell type
Association: gene-cell type associations by differential expression of gene across cell types
Measurement: gene expression by RNA-seq

Genes (100):
THAP2 TNIP3 BCL2A1 EREG INSIG1 G0S2 GPR183 IL1B IL4I1 SERPINB9 GPR132 GPR84 NLRP3 NFKB1 CCR5 EHD1 ITGAX CCRL2 ZNF267 NR4A3 IL23A NR4A2 PLAUR TRAF1 SLC25A19
PRDM8 ABL2 STX11 TNFRSF1B PFKFB3 PLEK RILPL2 NINJ1 NFKBIE THBS1 REL SRGN METRNL CCL3L1 BID PPIF CCL3 SAMSN1 RAB20 GNA15 ETV3 MAP2K3 NRIP3 LGMN CCL4L2
TIFAB THBD PTPRE NCR3LG1 C5AR1 LPXN MAP3K8 CCL4 ZNF331 ARL5B LCP2 AQP9 NAMPT PPP1R15B BIRC3 TNFAIP8 PDE4B DENND4A CXCL8 GNA13 EIF4A3 CLN8 FCGR2A ATP2B1 TET2
PLTP GPR35 PHACTR1 MCL1 IL10 KDM6B SH2B3 FOSL2 USP36 RNF144B TMEM106A F13A1 CFLAR SLC7A5 EDEM1 SLC43A2 FGL2 CRYBB1 SERPINB8 MXD1 CD83 CXCL2 SEMA6B RELT SLC8B1

Gene set: Bladder-macrophage
macrophage from bladder associated with CL_0000235 (Tabula Sapiens)
